# collagen type I trimer (GO:0005584)

Organism: Mus musculus
Source: miEAA, GO Annotations indirect mature

microRNAs (5):
mmu-miR-29b-3p mmu-miR-29b-1-5p mmu-let-7i-5p mmu-miR-29a-3p mmu-let-7e-5p
